Organism: Homo sapiens
Source: Harmonizome dataset Pathway Commons Protein-Protein Interactions
Set type: interacting protein
Association: protein-protein associations from low-throughput or high-throughput protein-protein interaction data
Measurement: association by data aggregation

Genes (85):
- PAGR1 (PAXIP1 associated glutamate rich protein 1)
- AP3M1 (adaptor related protein complex 3 subunit mu 1)
- GEMIN6 (gem nuclear organelle associated protein 6)
- GID8 (GID complex subunit 8 homolog)
- PSMB2 (proteasome 20S subunit beta 2)
- TSPYL1 (TSPY like 1)
- MSH3 (mutS homolog 3)
- SEH1L (SEH1 like nucleoporin)
- KRT84 (keratin 84)
- SUMO2 (small ubiquitin like modifier 2)
- DCAF1 (DDB1 and CUL4 associated factor 1)
- NUP155 (nucleoporin 155)
- TERF2 (telomeric repeat binding factor 2)
- FEN1 (flap structure-specific endonuclease 1)
- ERCC1 (ERCC excision repair 1, endonuclease non-catalytic subunit)
- PSME3 (proteasome activator subunit 3)
- PSMA7 (proteasome 20S subunit alpha 7)
- TIMM17B (translocase of inner mitochondrial membrane 17B)
- TERF2IP (TERF2 interacting protein)
- S100A8 (S100 calcium binding protein A8)
- HUWE1 (HECT, UBA and WWE domain containing E3 ubiquitin protein ligase 1)
- NUP188 (nucleoporin 188)
- FLNA (filamin A)
- MYH11 (myosin heavy chain 11)
- EME2 (essential meiotic structure-specific endonuclease subunit 2)
- CHEK2 (checkpoint kinase 2)
- NOP53 (NOP53 ribosome biogenesis factor)
- SLX1B (structure-specific endonuclease subunit SLX1B)
- EME1 (essential meiotic structure-specific endonuclease 1)
- PSMD6 (proteasome 26S subunit, non-ATPase 6)
- DCAF10 (DDB1 and CUL4 associated factor 10)
- UQCRC2 (ubiquinol-cytochrome c reductase core protein 2)
- KRT3 (keratin 3)
- KPNA1 (karyopherin subunit alpha 1)
- PSMB5 (proteasome 20S subunit beta 5)
- PSMA1 (proteasome 20S subunit alpha 1)
- PSMA3 (proteasome 20S subunit alpha 3)
- PSMA6 (proteasome 20S subunit alpha 6)
- FBXL5 (F-box and leucine rich repeat protein 5)
- FKBP10 (FKBP prolyl isomerase 10)
- SLIRP (SRA stem-loop interacting RNA binding protein)
- KRT4 (keratin 4)
- ERCC4 (ERCC excision repair 4, endonuclease catalytic subunit)
- DDB1 (damage specific DNA binding protein 1)
- SLX4IP (SLX4 interacting protein)
- CALM1 (calmodulin 1)
- ATP5MK (ATP synthase membrane subunit k)
- ATP5PO (ATP synthase peripheral stalk subunit OSCP)
- PSMA4 (proteasome 20S subunit alpha 4)
- ATG4B (autophagy related 4B cysteine peptidase)
- DDA1 (DET1 and DDB1 associated 1)
- DDX39A (DExD-box helicase 39A)
- DDX20 (DEAD-box helicase 20)
- PLK1 (polo like kinase 1)
- GABARAP (GABA type A receptor-associated protein)
- PSMB3 (proteasome 20S subunit beta 3)
- SLC25A1 (solute carrier family 25 member 1)
- TIPRL (TOR signaling pathway regulator)
- STRAP (serine/threonine kinase receptor associated protein)
- CHEK1 (checkpoint kinase 1)
- PSMA2 (proteasome 20S subunit alpha 2)
- VARS1 (valyl-tRNA synthetase 1)
- WEE1 (WEE1 G2 checkpoint kinase)
- RAN (RAN, member RAS oncogene family)
- TEX10 (testis expressed 10)
- LRRC1 (leucine rich repeat containing 1)
- SLX4 (SLX4 structure-specific endonuclease subunit)
- PSMB4 (proteasome 20S subunit beta 4)
- BAG5 (BAG cochaperone 5)
- PNMA2 (PNMA family member 2)
- MSH2 (mutS homolog 2)
- NUP50 (nucleoporin 50)
- PSMB1 (proteasome 20S subunit beta 1)
- ANXA1 (annexin A1)
- SRPX (sushi repeat containing protein X-linked)
- GEMIN4 (gem nuclear organelle associated protein 4)
- CUL1 (cullin 1)
- SMN2 (survival of motor neuron 2, centromeric)
- PGAM5 (PGAM family member 5, mitochondrial serine/threonine protein phosphatase)
- CUL4A (cullin 4A)
- ATG3 (autophagy related 3)
- NMD3 (NMD3 ribosome export adaptor)
- PSMD11 (proteasome 26S subunit, non-ATPase 11)
- SLC25A13 (solute carrier family 25 member 13)
- PSMA5 (proteasome 20S subunit alpha 5)

Gene list: MUS81
MUS81 structure-specific endonuclease subunit.  (NCBI Entrez Gene Database, 80198)
Link: http://www.ncbi.nlm.nih.gov/gene/80198
